# Valence-Farazi cerebellar ataxia syndrome

Organism: Drosophila melanogaster
Source: Alliance of Genome Resources disease annotations
Evidence codes: IEA electronic annotation

An autosomal recessive cerebellar ataxia characterized by hypotonia, delayed motor development with mildly delayed walking, ataxic gait, clumsiness, and cerebellar hypoplasia or dysplasia on brain imaging that has material basis in homozygous mutation in the SKOR2 gene on chromosome 18q21.

Associated genes (1):
- fuss (fussel): implicated via orthology, IEA based on SKOR2 (Hsa)

Identifier: DOID:0070721
Synonyms: VAFCAS
Parent terms: is a autosomal recessive cerebellar ataxia
